Compound: PD081691
Species: Homo sapiens
Database: Probes & Drugs

Targets (4):
- HDAC6 (histone deacetylase 6): cellular pActivity 8.59
- HDAC8 (histone deacetylase 8): cellular pActivity 6.82
- HDAC1 (histone deacetylase 1): cellular pActivity 7.46
- HDAC2 (histone deacetylase 2): cellular pActivity 7.12
